Therapeutic Target Database, successful target

Drugs by highest clinical status
Approved: IPI-145 (modulator); BAY 80-6946 (modulator)
Phase 3: Rigosertib (modulator); GDC-0032 (inhibitor); Enzastaurin (inhibitor); Buparlisib (inhibitor)
Phase 2: XL147 (modulator); CLR-1404 (inhibitor); GDC-0084 (inhibitor); GDC0941 (inhibitor); PX-866 (inhibitor); GDC-0077 (inhibitor); IPI-549 (inhibitor); SAR245409 (inhibitor); SF1126 (modulator); PF-05212384 (modulator); PF-04691502 (modulator); GDC-0980/RG7422 (modulator); BEZ235 (modulator); AZD8154; PQR309 (inhibitor)
Phase 1/2: CLR457 (modulator); CLR-1401 (inhibitor); TG100-115 (inhibitor); CUDC-907 (modulator); BGT226 (modulator); ZX-101A; PA-799 (modulator)
Phase 1: GSK2126458 (modulator); LY294002 (inhibitor); KA2237 (inhibitor); ZSTK474 (modulator); Perifosine (modulator); P-7170 (inhibitor); AZD8186 (inhibitor); DS-7423 (modulator); VS-5584 (modulator)
Discontinued in Phase 2: Adyvia (modulator)
Discontinued in Phase 1: GSK1059615 (inhibitor)
Terminated: PX-867 (modulator); SCR-44001 (inhibitor); Wortmannin (inhibitor)
Investigative: PF-4989216 (inhibitor); CZC-19091 (inhibitor); LOR-220 (inhibitor); AS-604850 (inhibitor); AEZS-126 (inhibitor); BAG956 (inhibitor); CZC 24832 (inhibitor); PKI-402 (inhibitor); WX-037 (inhibitor); Her2- and PSA-targeted TGX-D1 (inhibitor); Multiform PI3K inhibitors (inhibitor); HS-173 (inhibitor); Myricetin (inhibitor); PI-103 (inhibitor); PI-3065 (inhibitor); HM-5016699 (inhibitor); 3-(4-morpholinothieno[3,2-d]pyrimidin-2-yl)phenol (inhibitor); PF-03772304 (inhibitor); TGX-221 (inhibitor); 5-QUINOXALIN-6-YLMETHYLENE-THIAZOLIDINE-2,4-DIONE (inhibitor); CU-906 (inhibitor); P-6915 (inhibitor); PIK-75 (inhibitor); KU-0060648 (inhibitor); LY-292223 (inhibitor); Ethyl 1-[(1H-benzimidazol-2(3H)one-5-yl)sulfonyl]-1H-pyrrole-2-carboxylate (inhibitor); PP121 (inhibitor)

Function: Phosphoinositide-3-kinase (PI3K) that phosphorylates PtdIns(4,5)P2 (Phosphatidylinositol 4,5-bisphosphate) to generate phosphatidylinositol 3,4,5-trisphosphate (PIP3). PIP3 plays a key role by recruiting PH domain-containing proteins to the membrane, including AKT1 and PDPK1, activating signaling cascades involved in cell growth, survival, proliferation, motility and morphology. Links G-protein coupled receptor activation to PIP3 production. Involved in immune, inflammatory and allergic responses. Modulates leukocyte chemotaxis to inflammatory sites and in response to chemoattractant agents. May control leukocyte polarization and migration by regulating the spatial accumulation of PIP3 and by regulating the organization of F-actin formation and integrin-based adhesion at the leading edge. Controls motility of dendritic cells. Together with PIK3CD is involved in natural killer (NK) cell development and migration towards the sites of inflammation. Participates in T-lymphocyte migration. Regulates T-lymphocyte proliferation and cytokine production. Together with PIK3CD participates in T-lymphocyte development. Required for B-lymphocyte development and signaling. Together with PIK3CD participates in neutrophil respiratory burst. Together with PIK3CD is involved in neutrophil chemotaxis and extravasation. Together with PIK3CB promotes platelet aggregation and thrombosis. Regulates alpha-IIb/beta-3 integrins (ITGA2B/ ITGB3) adhesive function in platelets downstream of P2Y12 through a lipid kinase activity-independent mechanism. May have also a lipid kinase activity-dependent function in platelet aggregation. Involved in endothelial progenitor cell migration. Negative regulator of cardiac contractility. Modulates cardiac contractility by anchoring protein kinase A (PKA) and PDE3B activation, reducing cAMP levels. Regulates cardiac contractility also by promoting beta-adrenergic receptor internalization by binding to GRK2 and by non-muscle tropomyosin phosphorylation. Also has serine/threonine protein kinase activity: both lipid and protein kinase activities are required for beta-adrenergic receptor endocytosis. May also have a scaffolding role in modulating cardiac contractility. Contributes to cardiac hypertrophy under pathological stress. Through simultaneous binding of PDE3B to RAPGEF3 and PIK3R6 is assembled in a signaling complex in which the PI3K gamma complex is activated by RAPGEF3 and which is involved in angiogenesis.
EC number: EC 2.7.1.153
Class: Kinase
Synonyms: p120-PI3K; p110gamma; Serine/threonine protein kinase PIK3CG; PtdIns-3-kinase subunit p110-gamma; PtdIns-3-kinase subunit gamma; PtdIns-3-kinase p110; Phosphoinositol-3 kinase; Phosphoinositide-3-kinase catalytic gamma polypeptide; Phosphoinositide 3-Kinase gamma; Phosphatidylinositol-4,5-bisphosphate 3-kinase catalytic subunit, gamma isoform; Phosphatidylinositol 4,5-bisphosphate 3-kinase catalytic subunit gamma isoform; Phosphatidylinositol 4,5-bisphosphate 3-kinase 110 kDa catalytic subunit gamma; PI3Kgamma; PI3K-gamma; PI3K; PI3-kinase subunit gamma; PI3-kinase p110 subunit gamma
Gene: PIK3CG
Target: PI3-kinase gamma (PIK3CG)
